Organism: Mus musculus
Source: miEAA, miRTarBase mature

microRNAs (4):
mmu-miR-137-3p, mmu-miR-325-3p, mmu-miR-3473c, mmu-miR-883a-5p

microRNA set: Esf1
